Gene list: MP:0000875 abnormal cerebellar Purkinje cell layer
Species: Mus musculus
Database: Enrichr library MGI Mammalian Phenotype 2017
Set type: genes associated with a phenotype

Genes (27):
Herc1, Trp53, Bicd2, Akap12, Plxnb2, Kcnj6, Dab1, Abcd2, Gas1, Foxp2, Myh10, Thrb, Uggt1, Gli3, Cln3, Tmem176b, Reln, Vim, Lpin2, Agtpbp1, Cit, Grid2, Ncoa1, Acp2, Astn1,
Atoh1, Unc5c
